Organism: Gallus gallus
Source: Gene Ontology annotations
Aspect: cellular component
Further genes annotated only to more specific terms: 896
Evidence codes: IEA electronic annotation

Genes annotated directly (2):
- A0A8V0XF68: part of, IEA
- SLC1A2 (solute carrier family 1 member 2): part of, IEA

GO term: membrane protein complex
Any protein complex that is part of a membrane.
Identifier: GO:0098796
Parent terms: is a protein-containing complex; part of membrane
Child terms with annotated genes: glycosylphosphatidylinositol-N-acetylglucosaminyltransferase (GPI-GnT) complex (5); ESCRT I complex (11); ESCRT II complex (2); ESCRT III complex (10); ER ubiquitin ligase complex (6); signal recognition particle receptor complex (2); signal peptidase complex (4); phosphatidylinositol 3-kinase complex (14); oligosaccharyltransferase complex (9); fatty acid elongase complex (1); proton-transporting two-sector ATPase complex (42); meprin A complex (1); membrane coat (70); AP-type membrane coat adaptor complex (36); HOPS complex (10); retromer complex (13); retromer, tubulation complex (2); retromer, cargo-selective complex (3); NADH dehydrogenase complex (39); SNARE complex (32); endoplasmic reticulum Sec complex (1); Sec62/Sec63 complex (1); dolichyl-phosphate-mannose-protein mannosyltransferase complex (2); SREBP-SCAP complex (3); SREBP-SCAP-Insig complex (3); proton-transporting two-sector ATPase complex, proton-transporting domain (13); proton-transporting two-sector ATPase complex, catalytic domain (9); VCP-NPL4-UFD1 AAA ATPase complex (6); Vps55/Vps68 complex (3); Derlin-1-VIMP complex (1); Derlin-1 retrotranslocation complex (6); GPI-anchor transamidase complex (4); MHC class I peptide loading complex (7); TAP complex (2); UDP-N-acetylglucosamine transferase complex (4); respiratory chain complex II (succinate dehydrogenase) (4); lipopolysaccharide receptor complex (5); pore complex (16); Tapasin-ERp57 complex (1); cargo receptor complex (2); PAS complex (3); translocon complex (4); clathrin complex (6); Nem1-Spo7 phosphatase complex (1); Ragulator complex (3); EMC complex (7); plasma membrane protein complex (407); outer mitochondrial membrane protein complex (11); inner mitochondrial membrane protein complex (37); nuclear membrane protein complex (19); ankyrin-1 complex (5); transmembrane transporter complex (340); STING complex (1); IRE1-TRAF2-ASK1 complex (4); phospholamban complex (1)
